Organism: Homo sapiens
Source: Enrichr library DisGeNET
Set type: genes associated with a disease
Resource: https://www.disgenet.org

Genes (112):
- ACACB (acetyl-CoA carboxylase beta)
- ACE (angiotensin I converting enzyme)
- ADCY3 (adenylate cyclase 3)
- ADIPOQ (adiponectin, C1Q and collagen domain containing)
- ADRB2 (adrenoceptor beta 2)
- ADRB3 (adrenoceptor beta 3)
- AGRP (agouti related neuropeptide)
- APRT (adenine phosphoribosyltransferase)
- AQP7 (aquaporin 7)
- AQP9 (aquaporin 9)
- BBS2 (Bardet-Biedl syndrome 2)
- BBS4 (Bardet-Biedl syndrome 4)
- BDNF (brain derived neurotrophic factor)
- BFAR (bifunctional apoptosis regulator)
- BRD2 (bromodomain containing 2)
- CD36 (CD36 molecule (CD36 blood group))
- CEP19 (centrosomal protein 19)
- CISD1 (CDGSH iron sulfur domain 1)
- CNR1 (cannabinoid receptor 1)
- CPT1B (carnitine palmitoyltransferase 1B)
- CRP (C-reactive protein)
- DOCK5 (dedicator of cytokinesis 5)
- DPP4 (dipeptidyl peptidase 4)
- DRD2 (dopamine receptor D2)
- ENPP1 (ectonucleotide pyrophosphatase/phosphodiesterase 1)
- ESR1 (estrogen receptor 1)
- FAAH (fatty acid amide hydrolase)
- FABP2 (fatty acid binding protein 2)
- FTO (FTO alpha-ketoglutarate dependent dioxygenase)
- GAD2 (glutamate decarboxylase 2)
- GH1 (growth hormone 1)
- GHRL (ghrelin and obestatin prepropeptide)
- GNAS (GNAS complex locus)
- GPS2 (G protein pathway suppressor 2)
- GPX1 (glutathione peroxidase 1)
- HAMP (hepcidin antimicrobial peptide)
- HAP1 (huntingtin associated protein 1)
- HIF1A (hypoxia inducible factor 1 subunit alpha)
- IL18 (interleukin 18)
- IL6 (interleukin 6)
- INSIG2 (insulin induced gene 2)
- INSR (insulin receptor)
- IRS2 (insulin receptor substrate 2)
- JCAD (junctional cadherin 5 associated)
- KCNMA1 (potassium calcium-activated channel subfamily M alpha 1)
- KSR2 (kinase suppressor of ras 2)
- LARP1BP2 (LARP1B pseudogene 2)
- LCN2 (lipocalin 2)
- LEP (leptin)
- LEPR (leptin receptor)
- LIPE (lipase E, hormone sensitive type)
- LPL (lipoprotein lipase)
- MC3R (melanocortin 3 receptor)
- MC4R (melanocortin 4 receptor)
- MCHR2 (melanin concentrating hormone receptor 2)
- MEST (mesoderm specific transcript)
- MFN2 (mitofusin 2)
- MIR141 (microRNA 141)
- MIR423 (microRNA 423)
- MKKS (MKKS centrosomal shuttling protein)
- MRAP2 (melanocortin 2 receptor accessory protein 2)
- MSC (musculin)
- MT-CYB (mitochondrially encoded cytochrome b)
- NAMPT (nicotinamide phosphoribosyltransferase)
- NCOR2 (nuclear receptor corepressor 2)
- NEGR1 (neuronal growth regulator 1)
- NEUROD1 (neuronal differentiation 1)
- NFYA (nuclear transcription factor Y subunit alpha)
- NPY (neuropeptide Y)
- NPY2R (neuropeptide Y receptor Y2)
- NR1H4 (nuclear receptor subfamily 1 group H member 4)
- NUCB2 (nucleobindin 2)
- PACS1 (phosphofurin acidic cluster sorting protein 1)
- PCSK1 (proprotein convertase subtilisin/kexin type 1)
- PFKFB3 (6-phosphofructo-2-kinase/fructose-2,6-biphosphatase 3)
- PNPLA3 (patatin like domain 3, 1-acylglycerol-3-phosphate O-acyltransferase)
- POMC (proopiomelanocortin)
- PPARA (peroxisome proliferator activated receptor alpha)
- PPARD (peroxisome proliferator activated receptor delta)
- PPARG (peroxisome proliferator activated receptor gamma)
- PPARGC1A (PPARG coactivator 1 alpha)
- PPY (pancreatic polypeptide)
- PRL (prolactin)
- PYY (peptide YY)
- RAB11A (RAB11A, member RAS oncogene family)
- RAI1 (retinoic acid induced 1)
- RETN (resistin)
- RNU6-392P (RNA, U6 small nuclear 392, pseudogene)
- RPS6KB1 (ribosomal protein S6 kinase B1)
- SCD (stearoyl-CoA desaturase)
- SDS (serine dehydratase)
- SERPINE1 (serpin family E member 1)
- SFRP1 (secreted frizzled related protein 1)
- SIM1 (SIM bHLH transcription factor 1)
- SIRT1 (sirtuin 1)
- SLC2A9 (solute carrier family 2 member 9)
- SOSTDC1 (sclerostin domain containing 1)
- SPP1 (secreted phosphoprotein 1)
- STAT3 (signal transducer and activator of transcription 3)
- STEAP1 (STEAP family member 1)
- STEAP4 (STEAP4 metalloreductase)
- STXBP3 (syntaxin binding protein 3)
- SYPL2 (synaptophysin like 2)
- TBC1D1 (TBC1 domain family member 1)
- TNF (tumor necrosis factor)
- TNFRSF1B (TNF receptor superfamily member 1B)
- TP53 (tumor protein p53)
- TSLP (thymic stromal lymphopoietin)
- UCP2 (uncoupling protein 2)
- UCP3 (uncoupling protein 3)
- UGT1A (UDP glucuronosyltransferase family 1 member A complex locus)
- YWHAG (tyrosine 3-monooxygenase/tryptophan 5-monooxygenase activation protein gamma)

Gene set: Obesity, Morbid
